Organism: Macaca mulatta
Source: Gene Ontology annotations
Aspect: biological process
Evidence codes: IBA biological aspect of ancestor; IEA electronic annotation; ISS sequence or structural similarity

Genes annotated directly (1):
- DEFB118 (defensin beta 118): involved in, IBA; IEA; ISS

Genes annotated directly: involved in, IEA (19):
- A0A5F8A603
- C6 (complement C6)
- C7 (complement C7)
- C8A (complement C8 alpha chain)
- C8B (complement C8 beta chain)
- C8G (complement C8 gamma chain)
- C9 (complement C9)
- CCL13 (C-C motif chemokine ligand 13)
- CST11 (cystatin 11)
- DEFB128 (defensin beta 128)
- DEFB132 (defensin beta 132)
- H2BC11 (H2B clustered histone 11)
- LTF (lactotransferrin)
- LYZ (lysozyme)
- MUC7 (mucin 7, secreted)
- PGLYRP1 (peptidoglycan recognition protein 1)
- PGLYRP3 (peptidoglycan recognition protein 3)
- PGLYRP4 (peptidoglycan recognition protein 4)
- S100A12 (S100 calcium binding protein A12)

Genes annotated directly: involved in, IBA (8):
A0A1D5QG97, DEFB115, DEFB121, DEFB122, DEFB123, DEFB135, F7EN98, GNLY

Further genes annotated to more specific terms (9):
- ARG1 (arginase 1)
- AZU1 (azurocidin 1)
- DAO (D-amino acid oxidase)
- ELANE (elastase, neutrophil expressed)
- F2 (coagulation factor II, thrombin)
- MPO (myeloperoxidase)
- PCYOX1L (prenylcysteine oxidase 1 like)
- RNASE7 (ribonuclease A family member 7)
- TREM1 (triggering receptor expressed on myeloid cells 1)

GO term: killing of cells of another organism
Any process in an organism that results in the killing of cells of another organism, including in some cases the death of the other organism. Killing here refers to the induction of death in one cell by another cell, not cell-autonomous death due to internal or other environmental conditions.
Identifier: GO:0031640
Synonyms: killing of cells of other organism
Parent terms: is a cell killing; is a disruption of cell in another organism
Child terms with annotated genes: cytolysis in another organism (1); neutrophil-mediated killing of symbiont cell (8)
